TCF12
Mus musculus, Enrichr library JASPAR PWM Mouse 2025

Set type: genes with a predicted binding motif of a transcription factor near the promoter
Resource: https://jaspar.elixir.no/

Genes (2498):
A2m, A4galt, Aadacl4, Aagab, Aak1, Aamdc, Aanat, Aar2, Aatk, Abca2, Abca5, Abcb6, Abcb9, Abcc1, Abcc5, Abcg8, Abhd1, Abhd14a, Abhd16b, Abhd3, Abhd6, Abi1, Ablim1, Ablim2, Ablim3,
Abo, Abracl, Acaa1a, Acacb, Acad10, Acadsb, Acan, Acd, Acer1, Ache, Ackr1, Ackr4, Acot1, Acot11, Acot12, Acot4, Acot9, Acox3, Acp4, Acp7, Acsbg2, Acsf3, Acsl1, Acsl4, Actc1,
Actg2, Actr3b, Actrt1, Acvr1c, Adam12, Adam18, Adam20, Adam22, Adam33, Adamts12, Adamts13, Adamts16, Adamts17, Adamts18, Adamts2, Adamts4, Adamtsl2, Adap1, Adat3, Adgrf1, Adgrf3, Adgrg1, Adgrg6, ADH6, Adh7,
Adig, Adm2, Ado, Adora1, Adora2b, Adrb2, Adrb3, Adsl, Afap1l2, Afg1l, Aftph, Agap3, Agbl1, Agmat, Agpat3, Agr3, Agtr1a, Agtrap, Ahcy, Ahcyl1, Ahcyl2, Ahr, Aida, Aipl1, Aire,
Ajm1, Ak1, Ak3, Ak8, Akap10, Akap5, Aknad1, Akr1b1, Akr1b10, Aktip, Aldh1a1, Aldh1l1, Aldh3a1, Aldh3b2, Alg12, Alkal2, Alkbh5, Alkbh7, Alpl, ALPP, Als2, Als2cl, Alyref, Amdhd2, Amer2,
Amh, Amhr2, Amigo1, Amigo3, Amn, Ampd3, Amt, Ang, Angel1, Angel2, Angpt2, Angpt4, Angptl2, Angptl7, Ank3, Ankib1, Ankrd12, Ankrd2, Ankrd23, Ankrd33, Ankrd37, Ankrd46, Ankrd66, Anks6, Ano1,
Ano5, Ano8, Ano9, Antxr2, Anxa7, Anxa9, Aoc1, Ap1m2, Ap1s3, Ap2b1, Ap3m1, Apba1, Apbb2, Apeh, Aph1b, Apoa5, Apobec2, Apobec4, Apod, Apol7a, Appl1, Aqp11, Aqp6, Arap2, Areg,
Arfgef3, Arfip2, Arhgap32, Arhgap39, Arhgap44, Arhgap8, Arhgef19, Arhgef28, Arhgef37, Arhgef38, Arhgef39, Arhgef7, Arid3b, Arl14, Arl14epl, Arl6ip4, Arl6ip5, Armc3, Armc6, Armc8, Armcx1, ARMCX5-GPRASP2, Armh2, Arpc1a, Arpc1b,
Arpc5l, Arrdc1, Arrdc2, Arrdc5, Artn, Arv1, Arvcf, As3mt, Asah1, Asb10, Asb18, Asb9, Asdurf, Asgr2, Ass1, Astl, Atf3, Atg4a, Atmin, Atoh8, Atp13a3, Atp1a2, Atp1b2, Atp2a1, Atp2b4,
Atp2c1, Atp4a, Atp5f1e, Atp6v0d2, Atp6v1a, Atp6v1c2, Atp6v1d, Atp8a1, Atp8b1, Atp9a, Atrip, Atxn7l2, Aup1, Avpi1, Avpr1b, Azin1, B3galt4, B3glct, B3gnt4, B3gnt5, B4galnt2, Bag3, Baiap2l1, Banp, Barhl1,
Bbox1, Bbs4, Bcl11b, Bcl2a1a, Bcl2l12, Bcl7b, Bcl7c, Bclaf3, Bean1, Becn1, Bex2, Bex4, Bfsp2, Bglap, Bgn, Bhlha15, Bhlhe40, Bhlhe41, Bhmt, Bhmt2, Bicc1, Bicd2, Bicdl2, Bin2, Birc5,
Blcap, Bmf, Bmp2k, Bmp3, BOD1L2, Borcs5, Bpifa3, Bpifb1, Bpnt1, Brinp2, Brme1, Brwd1, Bsnd, Bspry, Btbd17, Btbd19, Btbd2, Btbd3, Btc, Btn1a1, Bub1b, BUB1B-PAK6, C1galt1c1, C1ql3, C1ql4,
C1qtnf1, C1qtnf5, C1ra, C2cd4c, C2cd4d, C4a, Ca9, Caap1, Cabp2, Cabp4, Cacna1d, Cacna1e, Cacna1g, Cacna2d3, Cacna2d4, Cacul1, Cadps2, Calca, Calcb, Calcoco1, Calcr, Calhm1, Calhm3, Calhm4, Calml3,
Calr, Caly, Camk2n2, Camkk2, Camta2, Capn12, Capn3, Capn5, Capn8, Card10, Card19, Carhsp1, Carmil3, Caskin2, Catsper1, Catsper4, Catspere1, Cavin1, Cbfa2t3, Cbln1, Cbln4, Cbr1, Cby3, Cc2d1a, Cc2d1b,
Ccbe1, Ccdc149, Ccdc186, Ccdc196, Ccdc201, Ccdc24, Ccdc39, Ccdc61, Ccdc69, Ccdc85a, Ccdc85b, Ccdc88b, Ccdc88c, Ccdc92, Ccdc9b, Ccer2, Ccin, Ccl11, CCL21, Ccl27a, Ccl28, CCL4L2, Ccl8, Ccn6, Ccno,
Ccrl2, Cd151, Cd160, Cd163, Cd177, Cd180, Cd200r1, Cd209a, Cd209b, Cd27, Cd2ap, Cd300c, Cd300lf, Cd5, Cd55, Cd7, Cd9, Cdc25b, Cdc34, Cdc5l, Cdca8, Cdcp1, Cdh12, Cdh15, Cdh23,
Cdk2ap1, Cdk2ap2, Cdpf1, Ceacam16, Ceacam20, CEACAM21, Cebpb, Cebpd, Cel, Cela1, Cela2a, Cela3a, Celsr2, Cenatac, Cenpb, Cenpe, Cenpt, Cep295nl, Cer1, Cercam, Cers6, CES2, Cfap144, Cfap210, Cfap91,
Cfap99, Cfb, Cgn, Cgnl1, Chac1, Chchd3, Chdh, Chga, Chia1, Chlsn, Chmp6, Chrm3, Chrna1, Chrna10, Chrna2, Chrna4, Chrnd, Chrne, Cib3, Cibar2, Cidea, Cirbp, Ciroz, CIST1, Ciz1,
Clasp1, Clca2, CLCA4, Clcn1, Clcn3, Clcnka, Cldn15, Cldn23, Cldn3, CLDN34, Cldn8, Clec10a, Clec14a, Clec2d, CLEC4C, Clk3, Clpsl2, Clstn3, Cltb, Cmc4, Cmklr1, Cmpk1, Cmpk2, Cmtm5, Cmtm8,
Cnbd2, Cnga4, Cnksr2, Cnnm2, Cnnm3, Cnot10, Cntn5, Cntrob, Cobl, Col9a2, Colec11, Comtd1, Copa, Cops6, Copz1, Coro2a, Cort, Cox6a2, Cox6b2, Cpa1, Cplx1, Cpm, Cpne1, Cpne2, Cpsf4l,
Cpz, Crat, Creb3l3, Creld1, Creld2, Crip2, Cript, Crnn, Crtac1, Crtc1, Crybg1, Crym, Cst8, Csta1, Cstb, CT45A10, CTAG1B, Ctbp1, Ctnna2, Ctns, Ctrl, Ctsd, Ctsh, Ctsz, Ctu2,
Ctxn3, Cuedc1, Cul1, Cul4a, Cux2, Cuzd1, Cwc22, Cx3cr1, Cxadr, Cxcl13, Cxcl3, Cxxc1, Cyb561, Cyb561d2, Cybrd1, Cyp11a1, Cyp1a1, Cyp1b1, Cyp26a1, CYP2A7, CYP3A5, CYP4F12, CYP4F2, CYP4F8, Cyth4,
D130043K22Rik, Dagla, Dalrd3, Dazap2, Dbh, Dbndd1, Dcaf12l2, Dcaf13, Dcaf15, Dcaf5, Dcbld1, Dcdc2a, Dclk3, Dclre1a, Dctd, Dcun1d2, Ddb1, Ddit4, Ddost, Ddr1, Deaf1, Defa6, DEFB129, DEFB4B, Degs1,
Dennd1b, Dennd2d, Dennd6a, Depp1, Desi2, Dgat2, DHRS4L2, Dhrs7, Dhx40, Diaph1, Dido1, Dipk1b, Diras1, Dis3l2, Disc1, Dkk4, Dkkl1, Dleu7, Dlg1, Dll3, Dll4, Dmap1, Dmgdh, Dmrt1, Dmrtb1,
Dmtf1, Dnaaf11, Dnaaf3, Dnaaf6, Dnah3, Dnah6, Dnah9, Dnajb14, Dnase1l3, Dner, Dnhd1, Dnmt3a, Dnmt3b, Dnmt3l, Dntt, Dock6, Dok3, Dok5, Dpcd, Dpep2, Dpep3, Dpp6, Dppa3, Dppa5a, Dpt,
Dpy19l3, Dr1, Drap1, Draxin, Drd5, Drg2, Dsc3, Dscam, Dscaml1, Dsg1a, Dsg2, Dtd1, Dtx4, Duox1, Dus2, Dusp14, Dvl3, Dynlrb2, DYNLT1, Dzip1, E2f1, E2f5, Ear3, Ebf2, Ebf4,
Edar, Edaradd, Eddm13, Edem2, Edf1, Eea1, Efcab3, Efcab8, Efhc2, Egfl7, Egln3, Egr4, Ehf, Ehhadh, Eid2b, Eif1ax, Eif1b, Eif3d, Eif4a3, Eif4e1b, Elavl2, Elf3, Elmod2, Elof1, Eme2,
Emilin3, Eml5, Endog, Eng, Eno1, Enpp4, Enpp5, Enthd1, Entpd1, Entpd4, Entr1, Entrep1, Eogt, Hlf, Epb42, Epc2, Epcam, Epha10, Epha6, Ephx3, Epor, Eps8l2, Eps8l3, Epsti1, Erbb4,
Erc2, Ercc1, Erfe, Ergic2, Erh, Erich3, Erich4, Erich5, Erlin1, Erln, ERVFRD-1, Esam, Esco1, Esyt1, Eva1a, Evi5, Evl, Exoc3l, Exoc4, Exoc8, Extl1, Eya2, F12, F8, Fa2h,
Fahd2a, Fam110a, Fam110c, Fam111a, Fam114a2, Fam124b, Fam135b, Fam13a, Fam13c, Fam151a, Fam163b, Fam167a, Fam184a, Fam186a, Fam187b, Fam20a, Fam217b, Fam229a, FAM236B, Fam240b, Fam241b, Fam3a, Fam3d, Fam50a, FAM90A19,
Fam98a, FAM9B, Fanci, Far2, Farp1, Fastkd1, Fat1, Fblim1, Fbp1, Fbxl2, Fbxl22, Fbxo17, Fbxo7, Fbxw20, Fcer1a, Fcho1, Fcmr, Fdft1, Fem1c, Fermt1, Fermt3, Ferry3, Ffar2, Fgf1, Fgf16,
Fgf20, Fgf22, Fgf7, Fgfr3, Fhad1, Fhip1a, Filip1l, Fitm1, Flot2, Fn3k, Fndc8, Fnip2, Folr2, Fosl1, Foxa3, Foxi1, Foxj3, Foxn1, Foxn4, Foxp3, Foxp4, Foxred2, Fpgs, Fpr2, Frem1,
Frem2, Frmd5, Fscb, Fstl3, Fstl4, Fundc2, Fuom, Fut1, Fut4, FXYD6-FXYD2, Fyb2, Fyco1, Fzd9, Fzr1, G0s2, Gab2, Gabrg3, Gabrp, Gabrq, Gadd45g, Gal3st1, Gal3st3, Galk1, Galns, Galnt18,
Galnt3, Galntl6, Galp, Gamt, Garin2, Garin3, Gatd3a, Gatm, Gbp2, Gbp6, Gcat, Gcdh, Gch1, Gcnt7, Gdap1l1, Gdf11, Gdf5, Gdnf, Gdpd1, Get3, Get4, Gfra4, Gfy, Ggct, Ggt5,
Ghdc, Gigyf1, Gipc2, Gja4, Gjb3, Gjc2, Gkap1, Gkn1, Glt1d1, Glt6d1, Gltp, Glyctk, Glyr1, Gna14, Gnb3, Gne, Gng13, Gng3, Gnmt, Gnpda1, Gnpnat1, Gns, Golga4, Golgb1, Golt1a,
Got2, Gp2, Gpa33, Gpbar1, Gpc1, Gpc2, Gphr, Gpihbp1, Gpr135, Gpr137c, Gpr139, Gpr146, Gpr179, Gpr20, Gpr21, Gpr35, Gpr37l1, Gpr52, Gpr6, Gprc5c, Gprin1, Gps1, Gpx6, Gramd2a, Grb7,
Greb1l, Grep1, Grik3, Grina, Grm4, Grpel2, Gsdma, Gsdmc, Gsdmd, Gsg1l, Gsn, Gstm1, Gstp1, Gtsf1, Guca2b, Gusb, Gys2, Gzmb, H1f7, H2al3, H2bc13, H2bc4, H4C15, Hamp, Hars1,
Haus5, Havcr1, Hcar1, Hcrtr1, Hcst, Hdac11, Hdac9, Hdgfl1, Hdhd3, Heatr4, Hectd2, Hemgn, Hephl1, Herc6, Hes3, Hes5, Heyl, Hgd, Hgsnat, Hhatl, Hid1, Higd1c, Hint1, Hip1r, Hjv,
HLA-DMB, Hmcn2, Hmgb3, Hmgcll1, Hmgcs2, Hmmr, Hnf1a, Hnrnpl, Homer2, Hook2, Hpn, Hras, Hrc, Hrnr, Hs1bp3, Hs3st5, Hsd17b14, Hsd3b1, Hsp90aa1, Hspa1b, Hspb7, Htr4, Hyal2, Hypk, Iapp,
Ica1, Idh2, Idi1, Idi2, Ier5l, Iffo2, Ifit3, Ifna7, Ifnl2, Ift22, Ift27, Ift70b, Igfbp5, Ihh, Ikbkg, Ikzf1, Ikzf5, Il11ra1, Il17b, Il17c, Il17f, Il17rb, Il18r1, Il1r2, Il1rapl2,
Il22, Il24, Il25, Il3, Il36g, Il5, Il7, Inha, Inip, Inpp5j, INS, Insyn2b, Ipo4, Ipo8, Iqank1, Iqcb1, Iqcf1, Iqck, Irf6, Ism1, ISOC2, Itga10, Itgb1bp2, Itgb3, Itgb5,
Itih3, Itm2b, Itprid1, Itpripl1, Jag2, Jak3, Jmjd8, Jpt2, Jup, Kank2, Kank4, Kat2a, Kat6a, Kbtbd8, Kcna5, Kcna6, Kcnc2, Kcne3, Kcnf1, Kcng2, Kcng4, Kcnh8, Kcnip2, Kcnip4, Kcnj11,
Kcnj12, Kcnj4, Kcnj5, Kcnk16, Kcnk18, Kcnk4, Kcnk6, Kcnk9, Kcnma1, Kcnmb3, Kcnn1, Kcnq1, Kcnt2, Kctd11, Kctd3, KHDC1L, Khdrbs1, Khk, KIAA1217, KIAA2012, Kidins220, Kif17, Kif21a, Kif3b, Kif5b,
Kifc2, Kiss1, Kit, Kl, Klhdc7a, Klhdc8b, Klhl1, Klhl34, Klhl40, Klhl41, Klk1, Klk12, Klk15, Klrc1, Kmt5b, Kncn, Kng1, Kpna2, Kpna7, Krabd3, Kremen2, Krt15, Krt16, Krt24, Krt32,
Krt33a, Krt34, Krt35, Krt36, Krt5, KRT6C, Krt71, Krt76, Krt77, Krt78, Krt79, Krt80, Krtap1-4, KRTAP10-11, Krtap11-1, KRTAP13-3, Krtap15-1, Krtap16-1, Krtap24-1, Krtap26-1, Krtap29-1, Krtap3-3, Krtap4-1, KRTAP4-12, KRTAP4-3,
KRTAP4-5, KRTAP5-11, Krtap5-2, Krtcap2, Krtcap3, Lama5, Lamc1, Lamc2, Laptm4b, Large1, Lars2, Lbx1, Lce1m, Lck, Lcn10, Lcn12, Ldhb, Ldhd, Ldlrap1, Lefty1, Lep, Leprot, Lfng, Lgals12, Lgals3,
Lgals4, Lgalsl, Lgi2, Lgsn, Lhcgr, Lhfpl3, Lhfpl6, Lhx2, Lhx4, Liat1, Lif, LILRB5, Lin28a, Llgl2, Lman2l, Lmbr1, Lmbr1l, Lmcd1, Lmna, Lmntd1, Lmntd2, Lmod1, Lmtk2, Lnx1, LOC102724652,
LOC107987479, LOC112694756, Lonrf1, Loxl1, Lpin1, Lpo, Lrba, Lrrn4, Lrif1, Lrit1, Lrp10, Lrp5, Lrrc10b, Lrrc14b, Lrrc17, Lrrc25, Lrrc26, Lrrc38, Lrrc52, Lrrc55, Lrrc7, Lrrc74a, Lrrc8b, Lrrc8e, Lrrc9,
Lta, Ltb, Ltb4r2, Ltbp3, Ltbr, Ltf, Ly6e, Ly6g6f, LY6S, Ly96, Lypd1, Lypd6b, Lypd8, Lypla2, Lzts1, Macrod1, Mad2l2, Magea10, Magi3, Mal2, Mall, Mamstr, Manba, Mansc4, Map3k10,
Map3k12, Map3k4, Map3k9, Map4k2, Map4k5, Mapk13, Mapk4, Mapre2, Mapt, Marchf5, Marveld2, Marveld3, Matn1, Mau2, Mboat2, Mcat, Mcf2, Mcf2l, Mcoln3, Mcrip2, Mctp2, Mdga1, Mdh2, Meak7, Med14,
Med17, Med22, Megf11, Metap1, Metap2, Metrn, Metrnl, Mfap1a, Mfap3, Mfng, Mfsd6, Mfsd6l, Mgat4a, Mgat5b, Mgst3, Mia3, Mien1, Mier2, Mier3, Mif4gd, Miga1, Miga2, Mindy1, Mindy2, Mindy4,
Mipep, Misp, Misp3, Mixl1, Mknk2, Mkrn2os, Mkrn3, Mks1, Mlxipl, Mmachc, Mmel1, Mmp11, Mmp13, Mmp28, Mmp7, Mmp9, Mnx1, Mob1a, Mocos, Mon2, Morn3, Mospd1, Mpnd, Mpp2, Mprip,
Mpv17, Mrc2, Mrgpre, Mrgprx1, Mri1, Mrm1, Mroh2a, Mroh6, Mrpl13, Mrpl14, Mrpl16, Mrpl24, Mrpl30, Mrpl34, Mrpl40, Mrpl41, Mrpl46, Mrpl47, Mrps2, Mrps34, Mrps5, Mrtfb, Ms4a10, MS4A6A, Msantd5,
Msln, Mst1r, Mt3, Mt4, Mtarc1, Mterf4, Mtfr1, Mthfd2, Mtmr7, Mtmr9, Mtnr1b, Mturn, Muc16, MUC3B, Muc5ac, Musk, Mvb12b, Mvd, Mx1, Mxi1, Myadml2, Myb, Mybpc2, Mybpc3, Mybph,
Mycl, Mycn, Myh10, Myh11, Myh3, Myh7b, Myh9, Myl10, Myl7, Mylip, Mylk3, Mymk, Mymx, Myo1h, Myom2, Myorg, Myoz1, Myoz3, Mzb1, Naa30, Naa60, Naaladl1, Nab1, Naca, Nalcn,
Nanos1, Nanos2, Nanos3, Nap1l5, Naprt, Nat8, Nat9, Natd1, Nav2, Nbeal2, Ncam2, Ncan, Nccrp1, Nckap5, Ncoa1, Ndel1, Ndufaf3, Ndufaf8, Ndufb1, Ndufb6, Ndufs4, Ndufv2, Necab2, Necap2, Nectin4,
Nedd9, Nefh, Nelfcd, Nexn, Nfam1, Nfrkb, Nfxl1, Nfyc, Nherf4, Nhlrc1, Nhlrc2, Nhsl1, Niban2, Niban3, Nicol1, Nipal1, Nipal2, Nipal3, Nipal4, Nit1, Nkain1, Nkain3, Nkpd1, Nkx6-3, Nle1,
Nlrp14, Nlrp3, Nlrp4e, Nlrp5, Nlrp6, Nlrp9b, Nnt, Arc, Nol6, Nol9, Noto, Npc1l1, Npepl1, Npffr2, Nphp4, Nphs1, Npnt, Nppa, Nppc, Npr2, Nprl2, Nps, Npsr1, NPY4R2, Npy5r,
Nr2f6, Nr4a3, Nrcam, Nrk, Nrtn, Nsg2, Nsmaf, Nt5c2, Nts, Nudt16, Nudt17, Nudt19, Nuf2, Numbl, Nup210, Nwd1, Nxn, Nxph3, Oas1b, Oas2, Oas3, Oaz3, Obp2b, Obscn, Obsl1,
Oc90, Ocln, Odad2, Ogfod2, Olfm2, OPN1MW3, Optn, Or10a2, Or10a3, Or10ad1, Or10g3, OR10H2, OR14A2, OR14C36, OR2A1, Or2a14, Or2ag2, OR2AK2, Or2h1, OR2T5, Or2w3, Or3a1, OR4A16, Or4b1, Or4c15,
OR4C45, Or4e1, OR4X2, Or51q1, OR52E6, Or52n2, Or52r1, Or56b1, Or56b2, Or5an1, Or5b3, Or5d14, OR5H15, OR5P2, Or6b3, OR7E24, OR7G1, Or8b12, OR8G5, Or8k3, Osbpl10, Oscar, Ost4, Otud3, Ovol3,
Oxtr, P2rx6, P3h2, Pabpc1l, Pabpn1l, Padi6, Pakap, Panx1, Pappa2, Paqr6, Pard3b, Pard6a, Pard6b, Parl, Parp10, Parp12, Parp4, Patj, Pawr, Paxx, Pbld1, Pbxip1, Pccb, Pcdh10, Pcdha4,
Pcdhb11, Pcdhb4, Pcgf3, Pcid2, Pcif1, Pcmtd1, Pcnx2, Pcnx4, Pcsk2, Pcsk6, Pcyox1, Pcyt2, Pdcd1, Pdcd4, Pde11a, Pde8b, Pdhx, Pdia2, Pdk2, Pdlim2, Pdpk1, Pdrg1, Pdxk, Pdzd11, Pdzd2,
Pdzd4, Pdzd7, Pdzk1, Pdzrn3, Pdzrn4, Pecr, Pef1, Pelo, Pes1, Pex11a, Pex5, Pex5l, Pfas, Pfdn2, Pgam2, Pigf, Pgghg, Pgls, Pglyrp4, Pgm2l1, Pgpep1l, Phactr1, Phf24, Phospho2, Picalm,
Pidd1, Pigo, Pigq, Pik3cb, Pink1, Pip4k2a, Pip4k2c, Pisd, Pitpnm1, Pitpnm3, Pitx3, Piwil1, Pkd2l1, Pkn1, Pkn2, Pla2g2a, Pla2g2f, Pla2g6, Plat, Plbd1, Plcb3, Plcxd1, Pld6, Plekha1, Plekhb2,
Plekhd1, Plekhg5, Plekhg6, Plekhh2, Plekhn1, Plin4, Plin5, Pllp, Plp2, Plpp7, Plppr3, Plscr1, Plvap, Plxnb1, Plxnb3, Pmpca, Pmpcb, Pnck, Pnliprp1, Pnliprp2, Pnma3, PNMA6F, Pnma8b, Pnma8c, Pnoc,
Podxl2, Pof1b, Pogk, Pola2, Pold1, Poll, Polr1d, Polr2c, POLR2J3, Potefam1, Pou3f1, Pou6f1, Ppcdc, Ppfia4, Ppl, Ppp1r12b, Ppp1r13b, Ppp1r14b, Ppp1r16a, Ppp1r27, Ppp1r3d, Ppp1r3f, Ppp2r2c, Ppp3r2, Ppwd1,
Ppy, Praf2, Prag1, PRAMEF7, Prap1, Prdm4, Prelid1, Prickle2, Prima1, Prkag3, Prkar1a, Prkcsh, Pkd1, Prkd2, Prl, Prodh2, Prom2, Proser2, Proz, Prps2, Prpsap1, PRR23B, Prr33, Prr7, Prrg4,
Prrt1b, Prrt4, Prss2, Prss22, Prss36, Prss48, Prtn3, Psapl1, Psat1, Psd2, Psip1, Psma7, Psmb11, Psmc3ip, Psmd8, Psme2, Psors1c2, Pspn, Pstk, Ptafr, Ptcra, Ptgds, Ptger3, Ptges, Ptges3l,
Pgf, Pth1r, Pthlh, Ptk6, Ptpmt1, Ptpn3, Ptprm, Pvalb, PWWP4, Pxdn, Pycard, Pycr1, Pygm, Qtman, R3hdm4, Rab18, Rab23, Rab25, Rab33a, Rabac1, Rabep1, Rabl3, Rad51ap1, Rad51d, Raet1e,
Ralgps1, Ramp1, Ramp2, Rangap1, Rangrf, Rapgef3, Rapgef4, Rapgef6, Rarb, Rarres2, Rasal1, Rasal3, Rasd1, Rasef, Rasgrf2, Rassf6, Rbm20, Rbm24, Rbm38, Rbm47, RBMY1D, Rcan3, Rdh16, Rdh5, Rdh8,
Reep2, Reep4, Reep5, REG1A, REG1B, Renbp, Reps2, Retnlb, Rexo2, Rfesd, Rffl, Rflna, Rfng, Rgl3, Rgmb, Rgs11, Rgs14, Rgs17, Rgs7, Rgs9bp, Rhcg, Rhoc, Rhod, Riiad1, Rimbp2,
Rimkla, Rims4, Rin3, Ripk4, Ripor3, Rnase12, Rnase13, Rnaseh2a, Rnaseh2b, RNASET2, Rnd1, Rnf112, Rnf152, Rnf166, Rnf185, Rnf212, Rnf222, Rnf224, Rnf225, Rnf25, Rnf7, Rngtt, Rock1, Rorc, Rp1l1,
Rpl3, Rpl35, Rpl38, Rpl3l, Rplp1, Rpp21, Rprm, Rps6ka5, Rps6kb1, Rps7, Rpusd4, Rrad, Rragd, Rrp1b, Rrp7a, Rsph6a, Rtl6, Rtl8c, Rufy1, Rufy4, Rusf1, Ruvbl2, Rxfp4, Rxra, S100a14,
S100a2, S100a8, Cabp1, S100g, S100z, S1pr3, Sack1e, Sack1g, Samd11, Samd7, Sap18, Sapcd1, Sardh, Saxo1, Saxo3, Sbk1, Sbspon, Scamp5, Scand1, Scaper, Scarf1, Scd1, Scfd2, Scg5, SCGB1C2, Scimp,
Scn11a, Scnn1b, Sco2, Scrib, Scrn1, Sct, Scyl3, Sdc1, Sebox, Sec14l2, Sec14l3, Sec14l5, Sec16b, Sec31b, Sectm1b, Sel1l3, Selenbp1, Selenoo, Selenop, Selplg, Sema3b, Sema3d, Sema4d, Sema4f, Senp2,
Sepsecs, Septin11, Septin9, SERHL2, Serinc2, Serinc5, Serp1, SERPINA1, SERPINA3, Serpina9, SERPINB1, Serpinb6a, Serpinb9, Serpinf2, Aig1, Sft2d2, Sft2d3, Sftpb, Sfxn3, Sgca, Sgk3, SGO2, Sgpp2, Sgsm1, Sgsm3,
Sh2b2, Sh2d3c, Sh2d4b, Sh2d5, Sh2d6, Sh3bgrl, Sh3bp5, Sh3gl2, Sh3kbp1, Shank2, Shfl, Shisa2, Shoc1, Shpk, Shprh, Shroom2, Shtn1, Siah2, Sidt1, Sigirr, Siglec1, Siglec15, Sipa1, Sir2l1, Sirpb1a,
Six5, Skil, Sla2, Slain1, Slamf1, Slamf9, Slc10a4, Slc10a5, Slc10a6, Slc12a6, Slc12a8, Slc13a2, Slc14a1, Slc15a4, Slc16a12, Slc16a5, Slc16a7, Slc17a6, Slc17a9, Slc18a2, Slc19a1, Slc1a7, Slc22a13, Slc22a17, Slc22a2,
Slc22a3, Slc22a5, Slc23a1, Slc23a3, Slc24a4, Slc24a5, Slc25a15, Slc25a23, Slc25a24, Slc25a29, Slc25a3, Slc25a32, Slc25a42, Slc25a47, Slc25a48, SLC25A52, Slc26a1, Slc26a4, Slc26a6, Slc27a3, Slc28a3, Slc29a1, Slc2a10, Slc2a7, Slc30a6,
Slc34a3, Slc35e4, Slc35h1, Slc36a2, Slc38a1, Slc38a8, Slc39a5, Slc39a8, Slc40a1, Slc44a4, Slc44a5, Slc45a1, Slc46a2, Slc49a3, Slc4a3, Slc5a11, Slc5a8, Slc60a1, SLC60A2, Slc61a1, Slc67a1, Slc6a17, Slc6a20b, Slc6a4, Slc7a14,
Slc7a8, Slc9a4, Slc9d1, SLCO1A2, Slco2b1, SLCO6A1, Slf2, SLFN11, SLFN12L, Slit3, Slitrk6, Slpi, Smad3, Smarcb1, Smarcd3, Smg9, Smim24, Smim29, Smim40, Smim44, Smim5, Smoc1, Smox, Smpd1, Smtnl1,
Smtnl2, Smu1, Snai1, Snai2, Snai3, Sned1, Snph, Snrpc, Snx11, Snx12, Snx32, Snx8, Soat1, Soat2, Socs1, Socs5, Sorbs2, Sorl1, Sos1, Sost, Sowaha, Sowahb, Sowahd, Sox10, Sox15,
Sp8, Spaca4, Spag11a, Spag6, Spata25, Spata3, Spata46, Spdef, SPDYE21, Specc1, Spef1, Speg, Spg11, Sphkap, Spib, SPIN2B, Spint1, Spint2, Spint4, Spns1, Spns2, Spo11, Spock1, Spock2, Spop,
Sprtn, Spryd3, Spsb4, Sptssb, Srcin1, Srms, Srr, Srrm2, Srrm3, Sry, Ssc5d, Sstr4, Sstr5, Ssu2, Ssx2ip, SSX4B, St6galnac1, St6galnac2, St6galnac5, St8sia2, Stac3, Stap2, Stard13, Stat3, Steap4,
Stk10, Stk25, Stk39, Stk4, Stkld1, Stmn4, Stpg1, Stra6, Stx11, Stxbp5l, Sugp1, Sugp2, Sult4a1, Supt4a, Surf1, Surf2, Surf4, Susd3, Svs3a, Syce1l, Sycp3, Sync, Syne2, Syne4, Synj2,
Synpr, Synrg, Syt16, Sytl1, Sytl4, T, TAAR8, Tac4, Tacr1, Tacr3, Tada2b, Taf10, Taf11, Tamm41, Tapbpl, Tas1r1, TAS2R10, Tbc1d14, Tbc1d30, Tbc1d8, Tbcc, Tbx19, Tbx21, Tbx4, Tcaim,
Tcf20, Tcf7l2, TCL1B, TCP10L, Tctn3, Tdrd5, Tdrd6, Tdrp, Teddm1a, Tek, Tekt2, Tekt5, Tektip1, Telo2, Tent5c, Tepsin, Terb1, Tesc, Tet3, Tex13b, Tex19.1, Tex261, Tex50, Tex51, Tfap2c,
Tfap4, Tfcp2l1, Tgfbi, Tgif1, Tgif2, Tgm2, Tgm5, Th, Them6, Thpo, Thrsp, Thsd1, Thsd7a, Thsd7b, Thumpd1, Thumpd3, Tigd3, Timm10b, Timp2, Timp4, Tinagl1, Tinf2, Tirap, Tjp2, Tjp3,
Tk2, Tkfc, Tldc2, Tle5, Tle7, Tm4sf1, Tm4sf5, Tm6sf2, Tm7sf2, Tmbim6, Tmc2, Tmc8, Tmed3, Tmem101, Tmem109, Tmem114, Tmem125, Tmem144, Tmem147, Tmem150b, Tmem154, Tmem169, Tmem170, Tmem176b, Tmem200a,
Tmem204, Tmem213, Tmem214, Tmem216, Tmem221, Tmem233, Tmem238, Tmem25, Tmem255a, Tmem255b, Tmem276, Tmem278, Tmem35a, Tmem35b, Tmem38b, Tmem45b, Tmem52, Tmem72, Tmem74b, Tmem80, Tmem82, Tmem98, Tmie, Tmigd1, Tmod3,
Tmod4, Tmprss2, Tmprss4, Tmprss9, Tmt1a, Tmt1b, Tmtc1, Tmtc4, Tnfaip3, Tnfaip8l1, TNFRSF10D, Tnfrsf11a, Tnfrsf11b, Tnfrsf1b, Tnfrsf8, Tnip2, Tnk1, Tnni1, Tnni3, Tnnt1, Tnnt2, Tnpo1, Tns3, Tob1, Tor3a,
Tox4, Tpd52, Tpd52l2, Tpgs1, Tpm2, Tpmt, Tppp3, Traf4, Tram1, Trappc1, Trappc10, Trappc2l, Trappc9, Treh, Treml4, Trh, Trim23, Trim26, Trim27, Trim33, Trim39, Trim42, Trim46, Trim50, Trim60,
Trim61, Trim62, Trim63, Trim7, Triml1, Trnp1, Trpc4, Trpv3, Trpv5, Tsc1, Tsc22d4, Tspan1, Tspan32, Tspear, Tspo2, Tssk3, Tstd1, Ttc13, Ttc22, Ttc38, Ttc5, Ttpal, Ttr, Tuba8, Tubb4a,
Tubb4b, Tubd1, Tubg2, Tubgcp5, Tubgcp6, Tulp2, Txn2, Txndc16, Txndc8, Tyms, Ube2d1, Ube2v1, Ubl4a, Ublcp1, Ubqln3, Ubqlnl, Ubtd1, Ubxn10, Ubxn11, Ubxn2a, Ubxn8, Ucp2, Ufm1, UGT1A3, Ugt1a7c,
Umodl1, Unc13c, Unc13d, Unc93a, Urod, Usb1, Usf2, Ushbp1, Usp19, Usp32, Ust, Vamp2, Vash2, Vat1, Vdac2, Vil1, Vkorc1, VN1R5, Vps16, Vps33b, Vps51, Vsx1, Vwa2, Vwa7, Wdfy4,
Wdr1, Wdr20, Wdr24, Wdr41, Wdr54, Wdr82, Wdr93, Wfikkn1, Whrn, Wiz, Wnk2, Wnk3, Wnt10a, Wnt10b, Wnt5b, Wnt9b, Wrnip1, Wt1, Wwc1, Wwc2, Wwox, Wwp2, Xbp1, Xirp1, Xkr7,
Xpnpep2, Xpo4, Yjefn3, Yju2b, Ypel5, Yrdc, Ywhaz, Zar1, Zbbx, Zbed3, Zbed4, Zbp1, Zbtb12, Zbtb18, Zbtb2, Zbtb34, Zbtb43, Zc2hc1b, Zc3h12d, Zc3h7a, Zcchc12, Zcchc24, Zdhhc23, Zdhhc8, Zeb1,
Zfand2b, Zfand6, Zfp212, Zfp263, Zfp319, Zfp354b, Zfp385c, Zfp467, Zfp512b, Zfp575, Zfp580, Zfp641, Zfp655, Zfp661, Zfp664, Zfp692, Zfp740, Zfp746, Zfp775, Zfp879, Zftraf1, Zfyve26, Zfyve28, Zglp1, Zkscan2,
Zkscan4, Zmat1, Zmynd10, ZNF23, ZNF233, ZNF34, ZNF429, ZNF469, ZNF475, ZNF483, ZNF582, ZNF623, ZNF724, ZNF780A, ZNF791, ZNF845, ZNF892, Zp2, Zp3, Zp4-ps, Sp2, Zscan10
